GO term: glycerate kinase activity
Species: Pseudomonas aeruginosa PAO1
Database: Gene Ontology annotations
Description: Catalysis of the reaction: D-glycerate + ATP = 3-phospho-D-glycerate + ADP + 2 H+.
Identifier: GO:0008887
Parent terms: is a kinase activity; is a phosphotransferase activity, alcohol group as acceptor
Aspect: molecular function
Evidence codes: IBA biological aspect of ancestor; IEA electronic annotation

Genes annotated directly (2):
- PA1052 (hypothetical protein): enables, IEA
- PA1499 (hypothetical protein): enables, IEA; IBA
